negative regulation of cytoplasmic stress granule assembly
Mus musculus, Gene Ontology annotations

Any process that stops or decreases the rate, frequency or extent of cytoplasmic stress granule assembly, the aggregation, arrangement and bonding together of proteins and RNA molecules to form a cytoplasmic stress granule.

Identifier: GO:0062030
Parent terms: is a regulation of cytoplasmic stress granule assembly; is a negative regulation of organelle assembly
Regulates: negatively regulates cytoplasmic stress granule assembly
Aspect: biological process
Evidence codes: IEA electronic annotation; ISO sequence orthology; ISS sequence or structural similarity

Genes annotated directly (3):
- G3bp1 (G3BP stress granule assembly factor 1): involved in, IEA; ISO
- Styxl1 (serine/threonine/tyrosine interacting-like 1): involved in, ISO
- Usp10 (ubiquitin specific peptidase 10): involved in, ISS; IEA; ISO
